Alpha-galactosidase A (GLA)
Therapeutic Target Database, successful target

Gene: GLA
Synonyms: Melibiase; INN=Agalsidase; Alpha-D-galactoside galactohydrolase; Alpha-D-galactosidase A
Class: Glycosylase
EC number: EC 3.2.1.22
Function: A homodimeric glycoprotein that hydrolyses the terminal alpha-galactosyl moieties from glycolipids and glycoproteins. Predominantly hydrolyzes ceramide trihexoside, and  can catalyze the hydrolysis of melibiose into galactose and glucose.

Drugs by highest clinical status
Approved: Pegunigalsidase alfa (modulator); Migalastat (modulator)
Phase 1/2: ST-920; AVR-RD-01; isaralgagene civaparvovec; 4D-310
Investigative: Beta-1-C-Butyl-1-deoxygalactonojirimycin (inhibitor); Beta-1-C-butenyl-1-deoxygalactonojirimycin (inhibitor); CALYSTEGINE B2 (inhibitor); (+)-5-deoxyadeenophorine (inhibitor); 2,5-dideoxy-2,5-imino-D-altritol (inhibitor); Fucose (inhibitor); Alpha-D-Mannose (inhibitor)
